SNAPC5 (small nuclear RNA activating complex polypeptide 5)
Homo sapiens, RegNetwork

Targets (6):
- BATF (basic leucine zipper ATF-like transcription factor)
- BRCC3 (BRCA1/BRCA2-containing complex subunit 3)
- JUN (Jun proto-oncogene, AP-1 transcription factor subunit)
- NMI (N-myc and STAT interactor)
- NOL4 (nucleolar protein 4)
- SNAPC4 (small nuclear RNA activating complex polypeptide 4)
